# Congenital absence of kidneys syndrome

Organism: Homo sapiens
Source: Enrichr library DisGeNET
Set type: genes associated with a disease
Resource: https://www.disgenet.org

Genes (15):
ANOS1, CFTR, FGF20, FRAS1, FREM1, FREM2, GDNF, GREB1L, ITGA8, PAX2, RET, SIX1, SOX8, SOX9, SPRY1
